Organism: Homo sapiens
Source: DGIdb

Targets (7):
- GMNN (geminin DNA replication inhibitor): DTC
- ATXN2 (ataxin 2): DTC
- EHMT2 (euchromatic histone lysine methyltransferase 2): DTC
- NR2E3 (nuclear receptor subfamily 2 group E member 3): DTC
- KDM4A (lysine demethylase 4A): DTC
- SMAD3 (SMAD family member 3): DTC
- FASN (fatty acid synthase): DTC

Compound: TCMDC-124317
